# MTHFD1 (methylenetetrahydrofolate dehydrogenase, cyclohydrolase and formyltetrahydrofolate synthetase 1)

Organism: Homo sapiens
Source: TransmiR v3, ChIP-seq

Level 1: binding at a predicted promoter (1):
- hsa-mir-12136

Level 2: binding at a promoter supported by high-throughput data (1):
- hsa-mir-4485
